Gene set: Anemia
Species: Homo sapiens
Database: Harmonizome dataset HuGE Navigator Gene-Phenotype Associations
Description: A hematopoietic system disease that is characterized by a decrease in the normal number of red blood cells. (Human Disease Ontology, DOID_2355)
Set type: phenotype
Association: gene-phenotype associations by automated GWAS curation
Measurement: genetic association by text-mining

Genes (84):
- TNF (tumor necrosis factor)
- VDR (vitamin D receptor)
- GSTM1 (glutathione S-transferase mu 1)
- HIF1A (hypoxia inducible factor 1 subunit alpha)
- IL10 (interleukin 10)
- IL12A (interleukin 12A)
- HLA-B (major histocompatibility complex, class I, B)
- GCLC (glutamate-cysteine ligase catalytic subunit)
- FAS (Fas cell surface death receptor)
- IL18 (interleukin 18)
- PKLR (pyruvate kinase L/R)
- TMPRSS6 (transmembrane serine protease 6)
- ABCB1 (ATP binding cassette subfamily B member 1)
- IL12B (interleukin 12B)
- CYP3A4 (cytochrome P450 family 3 subfamily A member 4)
- HBA1 (hemoglobin subunit alpha 1)
- ITPA (inosine triphosphatase)
- CD36 (CD36 molecule (CD36 blood group))
- IL13 (interleukin 13)
- GSTT1 (glutathione S-transferase theta 1)
- ICAM1 (intercellular adhesion molecule 1)
- IFNG (interferon gamma)
- DNAAF9 (dynein axonemal assembly factor 9)
- FGFR2 (fibroblast growth factor receptor 2)
- HBS1L (HBS1 like translational GTPase)
- FCGR3B (Fc gamma receptor IIIb)
- CYP2C8 (cytochrome P450 family 2 subfamily C member 8)
- FCGR3A (Fc gamma receptor IIIa)
- IL1R1 (interleukin 1 receptor type 1)
- ATP2B4 (ATPase plasma membrane Ca2+ transporting 4)
- BRCA1 (BRCA1 DNA repair associated)
- FGFR1 (fibroblast growth factor receptor 1)
- TLR4 (toll like receptor 4)
- NOS2 (nitric oxide synthase 2)
- CACNA2D3 (calcium voltage-gated channel auxiliary subunit alpha2delta 3)
- HBB (hemoglobin subunit beta)
- SOD2 (superoxide dismutase 2)
- GSR (glutathione-disulfide reductase)
- GSTP1 (glutathione S-transferase pi 1)
- MIF (macrophage migration inhibitory factor)
- SLC28A2 (solute carrier family 28 member 2)
- IL12RB2 (interleukin 12 receptor subunit beta 2)
- HMOX1 (heme oxygenase 1)
- HLA-DQA1 (major histocompatibility complex, class II, DQ alpha 1)
- ADD2 (adducin 2)
- IL12RB1 (interleukin 12 receptor subunit beta 1)
- MYB (MYB proto-oncogene, transcription factor)
- HLA-A (major histocompatibility complex, class I, A)
- ACE (angiotensin I converting enzyme)
- FASLG (Fas ligand)
- MBL2 (mannose binding lectin 2)
- CCL3L1 (C-C motif chemokine ligand 3 like 1)
- HLA-DRB1 (major histocompatibility complex, class II, DR beta 1)
- TNFRSF1A (TNF receptor superfamily member 1A)
- IFNL3 (interferon lambda 3)
- MTHFR (methylenetetrahydrofolate reductase)
- ERCC2 (ERCC excision repair 2, TFIIH core complex helicase subunit)
- VHL (von Hippel-Lindau tumor suppressor)
- PON1 (paraoxonase 1)
- FLT4 (fms related receptor tyrosine kinase 4)
- HFE (homeostatic iron regulator)
- TNFRSF1B (TNF receptor superfamily member 1B)
- TGFB1 (transforming growth factor beta 1)
- EPO (erythropoietin)
- TLR9 (toll like receptor 9)
- BCL11A (BCL11 transcription factor A)
- HP (haptoglobin)
- IL6 (interleukin 6)
- AMPD1 (adenosine monophosphate deaminase 1)
- UGT1A1 (UDP glucuronosyltransferase family 1 member A1)
- IL1RN (interleukin 1 receptor antagonist)
- CYP3A5 (cytochrome P450 family 3 subfamily A member 5)
- G6PD (glucose-6-phosphate dehydrogenase)
- SLC28A3 (solute carrier family 28 member 3)
- BRCA2 (BRCA2 DNA repair associated)
- AGTR1 (angiotensin II receptor type 1)
- NR1I2 (nuclear receptor subfamily 1 group I member 2)
- LEP (leptin)
- FCGR2A (Fc gamma receptor IIa)
- SLC4A1 (solute carrier family 4 member 1 (Diego blood group))
- HLA-DQB1 (major histocompatibility complex, class II, DQ beta 1)
- IL1B (interleukin 1 beta)
- ERCC1 (ERCC excision repair 1, endonuclease non-catalytic subunit)
- HLA-C (major histocompatibility complex, class I, C)
